GO term: Golgi stack
Species: Canis lupus familiaris
Database: Gene Ontology annotations
Description: The set of thin, flattened membrane-bounded compartments, called cisternae, that form the central portion of the Golgi complex. The stack usually comprises cis, medial, and trans cisternae; the cis- and trans-Golgi networks are not considered part of the stack.
Identifier: GO:0005795
Synonyms: Golgi cisternae
Parent terms: is a Golgi apparatus subcompartment
Child terms with annotated genes: Golgi cisterna (66)
Aspect: cellular component
Evidence codes: IBA biological aspect of ancestor; IEA electronic annotation; ISS sequence or structural similarity

Genes annotated directly (1):
- CLN3 (CLN3 lysosomal/endosomal transmembrane protein, battenin): located in, IEA; ISS

Genes annotated directly: located in, IEA (19):
- BET1L (Bet1 golgi vesicular membrane trafficking protein like)
- MGAT2 (alpha-1,6-mannosyl-glycoprotein 2-beta-N-acetylglucosaminyltransferase)
- COG2 (component of oligomeric golgi complex 2)
- TMBIM4 (transmembrane BAX inhibitor motif containing 4)
- PLK3 (polo like kinase 3)
- RASIP1 (Ras interacting protein 1)
- DNMBP (dynamin binding protein)
- MGAT4D (MGAT4 family member D)
- LYPLA2 (lysophospholipase 2)
- ARAP1 (ArfGAP with RhoGAP domain, ankyrin repeat and PH domain 1)
- SULF2 (sulfatase 2)
- VCPIP1 (valosin containing protein interacting protein 1)
- GALNT2 (polypeptide N-acetylgalactosaminyltransferase 2)
- LPCAT2 (lysophosphatidylcholine acyltransferase 2)
- AKAP9 (A-kinase anchoring protein 9)
- NSFL1C (NSFL1 cofactor)
- MGAT4A (alpha-1,3-mannosyl-glycoprotein 4-beta-N-acetylglucosaminyltransferase A)
- ZFYVE1 (zinc finger FYVE-type containing 1)
- SULF1 (sulfatase 1)

Genes annotated directly: is active in, IBA | located in, IEA (6):
GOLGA7 MARCHF4 MARCHF9 MGAT4B NSF USO1

Further genes annotated to more specific terms (65):
A0A8I3MNU4 ATP2C1 B3GALT6 B4GALNT3 B4GALNT4 B4GALT2 B4GALT3 B4GALT4 B4GALT5 B4GALT6 B4GALT7 CHPF CHPF2 CHSY1 CHSY3 CSGALNACT1 CSGALNACT2 FUT2 FUT2B FUT4 FUT5 FUT7 FUT8 GAL3ST3 GAL3ST4
GALNT1 GALNT13 GBF1 GCNT1 GGTA1 GOLGA2 GOLGA5 GOLPH3 GOLPH3L GOSR1 GPR89A HACE1 HID1 HSPE1 INPP5E LOC476397 NECAB3 NSG1 PSENEN RAB30 SAR1A SAR1B SCFD1 SLC30A5 SLC30A7
SMPD3 SORL1 SORT1 ST3GAL1 ST3GAL2 ST3GAL3 ST3GAL4 ST6GAL1 ST6GAL2 STX16 TMEM115 TMEM87A TMEM87B UXS1 XYLT1
